Organism: Homo sapiens
Source: Enrichr library Rummagene signatures
Set type: gene sets mined from supplementary tables of open-access papers
Resource: https://rummagene.com/

Labelled down (1187):
LPAR1 IL4 GJA8 SLC25A52 DLGAP5 ADH1A NPAS4 PSG3 GATA1 ALOXE3 TRIM64B CYP2A7 CD80 PAIP2B NR0B2 LHCGR TRIM51 SCRT2 COL9A3 HMGB4 ATAD3B CGB1 AMY1A MKI67 SFTPA2
GCNT7 HYAL4 IFNA2 GGT2P KIR2DL4 PRDM9 MSC KRTAP5-7 KHDC1L UPK1A COL6A6 CCDC54 KLK13 DDIT3 TRIM49D1 SLC6A19 ESPNL FOLR2 ALAS2 NCAPG KIR3DP1 TPSB2 BTBD16 SLFNL1 FOLH1B
NME8 AHSP GYPB TCF15 PCSK1 LAMB3 TMEFF1 USP17L27 BAG3 PTPRH HCAR3 TAS2R50 HSPA1B PRLH LILRB1 CCDC27 ASB10 SERPINA7 OR4C11 CGB8 PGA4 DOK2 CNP HLA-DQA2 KCNK10
TMEM151A IL17F GDF3 CIB3 KIR2DS3 VAX1 RGS2 OR11A1 SPATA31A5 SLC2A14 CYP7A1 H1-6 MSANTD3-TMEFF1 TRIM49B NRTN USP17L15 CPA3 SPRR2E KIR3DS1 KRT6A OR4F29 TRIM49D2 TOP2A KRT76 KIR3DL3
FCN2 ACVRL1 MRGPRX2 IL31RA OR10H1 CTAG1B SPATA31E1 CCL3L1 IFNA7 EPPIN-WFDC6 PLA2G3 DHH OR2L2 MUC16 ISX FKBP4 OASL AVPR2 ATAD3A TGM7 TRPV6 SLAIN1 CFHR3 FOLR3 AKAIN1
MS4A15 SEC14L5 CTRB1 ITK TMEM37 GARIN2 USP17L4 DTL SOHLH1 PPP1R15A OR2M2 PPP1R14A TRIM43 IFNK RNF122 ASB9 KIR2DL5B GFI1B CAPN6 USP17L13 EIF3CL SERPINH1 TROAP GTSF1 FOLH1
LILRA4 CD83 SLFN12L POU4F2 TBL1Y IGLL1 ROS1 ACTG2 CD5 FTHL17 TGFB3 KRT33A OR4A4P KIFC1 CCNE2 ATF7IP2 USP17L5 PGF HDC SLC17A6 ZNF729 OVOL2 FOSB SFTPA1 TMOD4
SPATS1 MXD1 STIMATE RNF223 MYBPC2 ADAM29 RASL11A OR51E1 SLCO1B7 TRAT1 LCT TNNC2 PRIMA1 CDX2 IFNA4 DAZ3 COL6A5 AMN CDC42EP1 LILRB5 SOFU1 SIGLEC1 TMEM95 G0S2 LIPE
FOXD4L5 HLA-DOB TRIM10 CT45A9 GGT1 PAPOLB ANXA13 OR2M3 ACTRT1 MRGPRD TSPAN15 LGR6 GCM1 MAL ACTRT3 TRIM77 OR6B2 TUBA3C H1-1 ECSCR RASIP1 USP17L6P SLC10A1 TMEM74B EPPIN
CGB7 SPACA4 CXCL10 DMRTB1 SST VIL1 PLET1 H3C13 ERLN CA14 COX4I2 RASAL1 CHST8 UFSP1 ULBP1 ALPG KRTAP5-10 IHO1 KRTAP12-3 CD300LB TEX38 ACCSL TIFAB LILRB2 PPDPF
CREB5 CRYBB2 S1PR4 LRRN4CL IFNA5 CGB5 USP17L12 IFIT1B MALL STMN4 IRF1 ENTHD1 IFNA21 C2CD4B FAM47E-STBD1 KRTAP10-3 SPRR2A KRTAP19-3 HSPB1 UCP1 TM4SF20 CPB2 OR1D5 PDLIM1 NEUROD1
CXCR3 FOXI2 EPB42 NKAIN1 CSTL1 OR10A5 LYZL2 CHODL OR51Q1 OR2L3 TENT5A TFF3 RMI2 HBEGF FAM180A DHRS2 PTGS2 UTS2 CRISP2 CLDN5 RDH12 RFPL4AL1 TGIF2LY CRNN METTL21C
MISP TP53INP2 EGR4 GPX2 TUBA3D TRPC3 FAM47DP KRT27 RPL3L WIPF1 FAM110D ACSBG2 CYP2C19 CHADL LENEP FFAR1 SBSN CABP5 FFAR3 SLC6A3 SIGLECL1 GPRC5D SLC30A2 PAQR6 SPINK6
CLEC18B LBH SERPINB3 RND1 GAMT TEDDM1 KIR2DS4 KISS1R TAAR9 PRDM14 TAS2R43 GARIN1B TNFAIP6 INSRR TAS2R20 CLEC12A OOEP CPB1 OR4F21 LHX5 SEBOX RXFP4 OR2M7 CES4A TCIM
USP17L22 IGLL5 PSG6 UBD AGTR2 NTMT2 OTP RNF212 RGSL1 FAM151A TRIM31 ANGPT2 POSTN TMPRSS9 OR4N5 UBE2C GREM1 TEX14 CAPN11 NUTM2D KIR3DL2 TIGD3 ATP4B KCNK9 OR4A5
DKK2 CYP2C18 USP17L2 SLC5A4 PRKCQ TAL2 LAYN ADH1B OR13J1 CHCT1 ZNF488 GAL TINAGL1 KBTBD8 CT45A7 STEAP1 AGPAT4 RBM14 TRIM64 DAZL KIR3DL1 CLEC2D ZNF880 KIR2DL2 SMPX
OR52I2 OR4F16 TENT5C CTAGE1 CCL18 DMRT3 OR1A1 KIR2DL3 TBXT SPTA1 TMPRSS6 KHDC1 OR10H5 TOPAZ1 KIF14 KIR2DS5 KRTAP10-12 DUSP2 LMX1A SLC22A12 PHLDA2 KRTAP19-5 IGFL4 BST1 KPRP
OR7C2 OLIG1 NGFR TAS2R31 NUTM2G ZC3H12A GDNF FGF19 KNG1 GJB1 KRTAP10-11 PSCA PDIA2 MCM10 CYLC1 TXNRD3 CENPA GPR42 KRT84 SFTA2 GGTLC2 GLRA1 SLC46A2 PRG2 LTA
TRPM5 CSF3 HES7 APOA4 GPR174 KRT71 MUC15 GHSR BOLL LRTM1 PKP4 CTAG1A FOXD4L3 CDA NPR1 EMILIN2 OR4A8 KRTAP19-1 SERPINB4 HOXB13 OR2L5 KRT17 OIT3 USP17L24 SRD5A3
GALR3 CIDEA MYO1D PRRX2 GGTLC3 ECEL1 LHPP IRX3 H3C14 FOXE3 FOXD4 TMEM278 AMY1C RDM1 TMEM92 KRTAP3-1 SPATA31C1 OCM2 MMP13 MC5R CLCA1 OPALIN ULBP3 H2AP MIA2
PRSS21 TRAPPC3L C1QTNF9B KIR2DP1 ISG15 TBX5 RFPL2 ADAM7 OR1A2 GYPE KRTAP10-1 CALML5 TAS2R39 SELE IFIT1 NPSR1 CASR AURKB USP17L8 OTOR ISL1 PADI3 CCN6 TLE6 CD70
TAS2R1 ELOVL1 APOA2 DMRT2 FTH1P19 GPBAR1 MUC5B MYH8 MMP9 SPINK8 PHGR1 MRGPRX4 CST5 TLX1 TREH GRM2 CFHR4 CNGB1 SH3TC2 SLC34A2 USP17L28 OLIG2 RNF151 DAZ1 BCAS1
TRIM64C TBL1X PTK6 CLDN19 FSD2 PEAR1 GPR62 PSG7 WFDC2 LILRA3 UTF1 PRR35 PADI4 KHDC3L RDH8 CAGE1 GFRA3 LCN15 ITLN1 KIR2DL5A SFTPC USP17L17 ADAMDEC1 OR7C1 MAG
CRYBA4 SLFN12 ACSM4 ADAM15 CC2D2B TFDP3 DUSP16 FCRL3 DAZ2 SIGLEC24P TAS2R19 CYP2C9 GCGR IQCN KRT23 TMEM125 CTAGE4 ADAMTS14 EGR1 SLC4A1 MPZL3 CD248 SLC31A2 TMPRSS11E HBG1
MYL4 HCAR2 CCL4 TYMS ABRA SMCO3 FUT7 SFRP5 BHLHE23 LRRC52 USP17L30 NUTM2B HEMGN DPPA5 SAA4 CTAGE15 TNNI3 TBX10 CEACAM5 RASD1 TMED6 TUBAL3 USP17L26 SLC10A4 CLEC18A
WFDC10B NOTO REM1 ASTL PROKR1 ZAR1 CCRL2 USP17L29 PSAPL1 MYL1 EDDM3A CAPN3 IL17C UGT2A2 AMY2A ATP6V1C2 LY6K SCGB1A1 OXT USP17L20 CTAGE6 NANOS2 IKZF3 KLF1 LYZL1
LCN2 TRIM43B FCRL5 FAM187B THRSP TMEM40 DEFA5 SERPINE1 LRRC8E HTR3B CXCL9 DNAJC5B COX6A2 PLA2G10 OR52I1 HBB DAZ4 SHISA2 NUTM2E OR2M5 MCAM MEIOB AMY1B PRR18 ZNF136
MS4A3 CCDC70 ABCG5 C4BPA CT45A10 KRT6B CRYGA CORT CCL3L3 MUC13 GPR20 ACTBL2 FGF18 ATF3 CRP BEST2 SUCNR1 USP17L10 EPHB4 NCR1 PVALB CALCA SYT8 SHISA6 CCL21
PSMA8 CXCL11 RFPL1 AMPD1 CT45A1 ACKR5 GYPA HMX2 SPATA31A3 NLRP7 REN IFNA17 PRDM7 GARIN4 KRT77 TMEM171 CATSPERZ MUSTN1 IRGC CHRNA9 MFSD6L ELF5 FCN1 KRTAP10-8 CFTR
OR2F1 DLK1 KCNK15 IFNA16 CCDC166 KRTAP10-4 ISL2 FAM3D ZDHHC9 NOS3 DHDH MAGEC2 C1QTNF9 STRA8 S100A5 ZSCAN5C OR10H2 FOXD3 SNX22 BCL6B OR1E1 KEL KRTAP8-1 CGB2 BRS3
TEAD4 OCM SACK1A ITLN2 KISS1 IL6 KRT72 HECW2 INHBA SLC13A1 SLC2A3 CATSPER4 NAGS RHAG GJC2 CCL27 C2CD4D FXYD4 ZFAND2A DEFB123 OPN4 MYLK2 UGT1A6 KRTAP3-3 MOG
KLK1 KRT78 FAM43A DSPP SOX30 ACP4 EIF3C TEX12 SLC18A3 PITX1 CWH43 HSPH1 ZFP57 TMEM139 SLC25A51 TM4SF1 MRGPRX3 ACTRT2 CDC42EP2 HAPLN2 ADRA2B NPPC CCL4L2 JSRP1 CXCL2
CHRNA1 KRTAP10-9 IFNA8 TBX2 CLDN20 ADAMTS18 KRTAP10-2 HPX CDK15 WFDC10A PLA2G4F PPP3R2 TFAP2B XKR7 HHIP CCL19 NT5C1B DMRT1 LBX2 FAM47B RCVRN SCT TXK RPH3AL DTX4
SOX18 IFNA10 TNFSF9 KRTAP10-10 ANGPT4 PSG9 USP17L11 COL2A1 USP17L7 CBX4 KIR2DS1 GNG8 CXCL1 SACK1C NKX6-2 MTNR1A PSG1 F2 MYBL2 GHRH HLA-DQA1 PSG4 SVEP1 NR4A1 LHX3
PLA2G2F NLRP2 LILRA1 TACSTD2 OR2AK2 CAPN13 GPX5 CFP OR1E3 SYN3 CYP2A13 CTRB2 LHX1 SYNE4 EDDM3B CLCA2 GATA5 NTRK1 HMX1 USP17L18 MUCL3 ALPI TMEM190 CEACAM6 TAS2R60
LALBA MYL7 SLCO1B1 ACTA1 CLRN2 SLC13A2 NECTIN1 ANGPTL3 IFNA1 REC114 KRTAP10-6 LDB3 POU2AF2 PLLP VSTM2B CMTM5 NGB CCL3 FBXO39 OR2F2 KRT6C ZSCAN5B G6PC2 AQP8 CT45A6
ULBP2 DPEP1 SLC22A16 PGLYRP4 PSG8 B3GNT6 KANK4 SCGB3A1 SPATA31A6 SLC27A2 KLHL40 SMC1B CTAGE8 SLC2A7 ALPP IFNA13 CBY3 STPG3 SLC52A3 SPATA16 MBP GPR152 AHRR SBK2 SPAG11A
MPZL2 LCE1F RAB17 ARC TACR1 TNF ZNF121 FGF3 DUSP5 ACTL7B FOXD4L4 MICAL2 CXCL3 AVP XIRP1 GLDN FBXL14 FLT4 LRRC63 TMEM235 SELP WNT11 OR4A47 C9 APOA5
ZSCAN5A SERPINC1 PNOC INS RHBDL2 IFNA14 UNC45B SHCBP1L OPN5 ATP4A CLEC3A GPR3 POM121L2 KCNU1 PAX4 FOXD4L1 FOXN2 OR1D2 APOF SSMEM1 GREM2 ADH1C TINAG PSORS1C2 ZSCAN10
NTSR1 CEACAM7 TMCO2 USP17L21 USP17L19 NPB GKN1 KRTAP5-2 CT45A3 ZNF536 CDX1 ATAD3C IRX2 TMEM114 CCL26 PTGER1 SPATA31A7 TAS2R45 CCL2 KRT9 PRL RNASE1 RBM14-RBM4 DNAJB8 DNAJA4
TRIM49C PGA5 OR2L8 SPRR2B TRIM49 LGALS4 QRFP LTB4R2 ANO1 USP17L1 CHRNA2 KRT83 TRPC7 KRT32 IGFL3 VWA2 USP17L3 GGTLC1 GDPD4 NUTM2F SLCO1B3 MOBP LHB PPP1R27 ARL14
FOXD4L6 CT45A5 CRABP2 CSRP3 KIR2DL1 CARNS1 SPRR2F CHRNG EGR2 SLCO6A1 EOMES TRPV5 COXFA4L2 KRTAP12-2 LCE1C PGA3 LILRA6 KLK6 SLC2A2 SLC39A2 CYB5R2 MUC21 DDX43 NIPAL4 CA1
PNMA5 OR2K2 DBNDD2 KRT81 TFAP2C SOX8 FAM222A KLHL38 SPINK5 IFNB1 RFPL4A C2CD4A OR56B1 ZNF333 TAS2R46 PLA1A NUTM1 MS4A1 SOCS1 CYP2A6 CCL4L1 TPSAB1 NHLH2 CTAGE9 GAL3ST1
NT5C1B-RDH14 TRIM60 MYCN TRPM1 AGR2 CCL8 SHH TSPAN11 CLEC18C IL1RN IER5 KCNJ6 GJB3 CGB3 NXPE4 PFN3 LCE1E MYMK USP17L25 SPATA31A1 DNAJB1 ARL4D SPATA32 NIPAL1 TFDP1
LILRA2 SMIM9 CA5A EFCAB9 KIR2DS2 STEAP1B DEFB1 KRTAP10-5 BEND4 MS4A8 SPATA31C2 L1TD1 IFNA6 SPRR2D CHP2 DNAH17 FAM47A SYCP1 BFSP2 PITX2 BDKRB1 SIGLEC15 ZSCAN5DP CHRNA3 ARHGAP36
FOXD2 TRIM71 FAM47E HBD KRT18 RGS4 HSD17B2 TRIM51G NR4A3 GADD45G TRARG1 AQP12A OR1D4 TSPO2 PLCZ1 PRSS48 H3C15 TCERG1L OR4F3 NKPD1 HBG2 RETNLB KRTAP19-6 UNCX FABP2
TAS2R36 AMY2B SPRR2G IGFL2 SPAG11B OR10A2 FAM47C GGT3P TGIF2LX OR5AU1 CXCL17 LCE1B CKS2 CT45A2 CEACAM1 CT45A8 H2BW1 ERAS PRAP1 RBP7 CXCL13 KLK15 PAX2 RFPL3 ENAM
FOXA2 CDH1 BDKRB2 AQP12B NUTM2A SLC23A3 KCNA10 CDR2L TAS2R33 JUN TAS2R30 SYNPO2L

Gene list: PMC4149353-pone.0102909.s008.xlsx-Striatum PD DOWN-Symbol
Study: PMC4149353
